Organism: Caenorhabditis elegans
Source: Alliance of Genome Resources disease annotations
Evidence codes: IEA electronic annotation

Associated genes (1):
- sqv-3 (Xylosylprotein 4-beta-galactosyltransferase): implicated via orthology, IEA based on B4GALT7 (Hsa)

Disease: Ehlers-Danlos syndrome spondylodysplastic type 1
An Ehlers-Danlos syndrome that is characterized by short stature, developmental anomalies of the forearm bones and elbow, and bowing of extremities, in addition to the classic stigmata of Ehlers-Danlos syndrome, including joint laxity, skin hyperextensibility, and poor wound healing and that has material basis in homozygous or compound heterozygous mutation in the B4GALT7 gene on chromosome 5q35.
Identifier: DOID:0080738
Synonyms: B4GALT7-related condition; defective biosynthesis of PDS; defective biosynthesis of proteodermatan sulfate; dermatan sulfate proteoglycan; EDSP1; EDSSLA
Parent terms: is a autosomal recessive disease; is a Ehlers-Danlos syndrome
